Gene set: disruption of cells of other organism
Species: Homo sapiens
Database: Harmonizome dataset GO Biological Process Annotations
Description: A process in which an organism has a negative effect on the functioning of the second organism's cells. (Gene Ontology, GO_0044364)
Link: http://amigo.geneontology.org/amigo/term/GO:0044364
Set type: biological process
Association: gene-biological process associations from curated gene annotations
Measurement: association by literature curation

Genes (20):
S100A12, C9, DEFA6, GNLY, CTSG, DEFA4, TREM1, TUSC2, DCD, APOL1, HTN1, HAMP, DEFA5, ELANE, ALB, CAMP, HTN3, NCF1, DEFA3, MBL2
